mitochondrial small ribosomal subunit
Rattus norvegicus, Gene Ontology annotations

The smaller of the two subunits of a mitochondrial ribosome.

Identifier: GO:0005763
Synonyms: mitochondrial ribosomal small subunit complex; mitochondrial ribosomal SSU complex
Parent terms: is a organellar small ribosomal subunit; is a mitochondrial protein-containing complex; part of mitochondrial ribosome
Aspect: cellular component
Evidence codes: IBA biological aspect of ancestor; IEA electronic annotation; ISO sequence orthology; ISS sequence or structural similarity

Genes annotated directly (12):
- Dap3 (death associated protein 3): part of, IBA
- Mrpl16 (mitochondrial ribosomal protein L16): part of, ISS
- Mrpl42 (mitochondrial ribosomal protein L42): part of, ISO
- Mrps10 (mitochondrial ribosomal protein S10): part of, IEA; ISS; ISO
- Mrps14 (mitochondrial ribosomal protein S14): part of, ISO
- Mrps15 (mitochondrial ribosomal protein S15): part of, ISS; IBA; IEA; ISO
- Mrps22 (mitochondrial ribosomal protein S22): part of, ISO
- Mrps25 (mitochondrial ribosomal protein S25): part of, ISS; IBA
- Mrps26 (mitochondrial ribosomal protein S26): part of, IEA; ISS; IBA
- Mrps31 (mitochondrial ribosomal protein S31): part of, IEA; ISS
- Mrps34 (mitochondrial ribosomal protein S34): part of, IBA
- Mrps7 (mitochondrial ribosomal protein S7): part of, ISS; IBA; IEA; ISO

Genes annotated directly: part of, IBA; IEA; ISO (4):
- Mrps18a (mitochondrial ribosomal protein S18A)
- Mrps18b (mitochondrial ribosomal protein S18B)
- Mrps18c (mitochondrial ribosomal protein S18C)
- Mrps5 (mitochondrial ribosomal protein S5)

Genes annotated directly: part of, IEA; ISO (8):
- Mrps11 (mitochondrial ribosomal protein S11)
- Mrps12 (mitochondrial ribosomal protein S12)
- Mrps16 (mitochondrial ribosomal protein S16)
- Mrps17 (mitochondrial ribosomal protein S17)
- Mrps2 (mitochondrial ribosomal protein S2)
- Mrps21 (mitochondrial ribosomal protein S21)
- Mrps27 (mitochondrial ribosomal protein S27)
- Mrps6 (mitochondrial ribosomal protein S6)
